Organism: Rattus norvegicus
Source: miEAA, GO Annotations indirect mature

microRNAs (2):
- rno-miR-34a-3p
- rno-miR-34a-5p

microRNA set: regulation of extracellular matrix assembly (GO:1901201)
